Phenotype: gliosis
Species: Mus musculus
Database: Mouse Genome Informatics, Mammalian Phenotype annotations of single-gene genotypes
Description: increased growth pattern of neuroglia in a damaged area of the brain or spinal cord
Identifier: MP:0002183
Parent terms: is a abnormal glial cell morphology
Child terms with annotated genes: astrocytosis (106); microgliosis (55)

Genes whose perturbation gives this phenotype (77):
- Abcd2 (ATP-binding cassette, sub-family D member 2): Abcd2<tm1Apuj>/Abcd2<tm1Apuj> PMID:16223892
- Acbd5 (acyl-Coenzyme A binding domain containing 5): Acbd5<tm1a(EUCOMM)Wtsi>/Acbd5<tm1a(EUCOMM)Wtsi> PMID:33244184
- Adamts4 (ADAM metallopeptidase with thrombospondin type 1 motif 4): Adamts4<tm1Dqp>/Adamts4<tm1Dqp> PMID:20018883
- Aff1 (AF4/FMR2 family, member 1): Aff1<Rob>/Aff1<+> PMID:12629167
- Afg3l2 (AFG3-like AAA ATPase 2): Afg3l2<Emv66>/Afg3l2<+> PMID:19625515
- Aldh5a1 (aldhehyde dehydrogenase family 5, subfamily A1): Aldh5a1<tm1Kmg>/Aldh5a1<tm1Kmg> PMID:11544478
- Ankfy1 (ankyrin repeat and FYVE domain containing 1): Ankfy1<Gt(RRE069)Byg>/Ankfy1<+> PMID:28588446
- App (amyloid beta precursor protein): App<tm1Dbo>/App<tm1Dbo> PMID:7758106
- Aspa (aspartoacylase): Aspa<tm1a(EUCOMM)Wtsi>/Aspa<tm1a(EUCOMM)Wtsi> PMID:21625469
- Atp13a2 (ATPase type 13A2): Atp13a2<tm1.2Wtd>/Atp13a2<tm1.2Wtd> PMID:25855184
- Atp2b1 (ATPase, Ca++ transporting, plasma membrane 1): Atp2b1<Tg(Thy1-CHMP2B*)1Rene>/Atp2b1<+> PMID:27329763; Atp2b1<Tg(Thy1-CHMP2B*)1Rene>/Atp2b1<Tg(Thy1-CHMP2B*)1Rene> PMID:27329763
- Bad (BCL2-associated agonist of cell death): Bad<tm1Sjk>/Bad<tm1Sjk> PMID:16780816
- Bcl2l11 (BCL2 like 11): Bcl2l11<tm1Ast>/Bcl2l11<tm1Ast> PMID:16780816
- Bid (BH3 interacting domain death agonist): Bid<tm1Sjk>/Bid<tm1Sjk> PMID:16780816
- Bmi1 (Bmi1 proto-oncogene, polycomb ring finger): Bmi1<tm1Brn>/Bmi1<tm1Brn> PMID:7926765
- Ccdc39 (coiled-coil domain containing 39): Ccdc39<prh>/Ccdc39<prh> PMID:29317443
- Ccdc85c (coiled-coil domain containing 85C): Ccdc85c<hhy>/Ccdc85c<hhy> PMID:15283996
- Cers1 (ceramide synthase 1): Cers1<to>/Cers1<to> PMID:15248193
- Clcn3 (chloride channel, voltage-sensitive 3): Clcn3<tm1Lamb>/Clcn3<tm1Lamb> PMID:12470859
- Cln3 (CLN3 lysosomal/endosomal transmembrane protein, battenin): Cln3<tm1.1Mem>/Cln3<tm1.1Mem> PMID:12374761
- Cln8 (CLN8 transmembrane ER and ERGIC protein): Cln8<mnd>/Cln8<mnd> PMID:9600738
- Cnp (2',3'-cyclic nucleotide 3' phosphodiesterase): Cnp<tm1(cre)Kan>/Cnp<tm1(cre)Kan> PMID:12590258
- Cntn1 (contactin 1): Cntn1<usl>/Cntn1<usl>
- Coq9 (coenzyme Q9): Coq9<tm1.1Lcl>/Coq9<tm1.1Lcl> PMID:23255162
- Ctsf (cathepsin F): Ctsf<tm1Hap>/Ctsf<tm1Hap> PMID:16508006
- Dclk1 (doublecortin-like kinase 1): dcl/dcl
- Dnajc5 (DnaJ heat shock protein family (Hsp40) member C5): Dnajc5<tm1Sud>/Dnajc5<tm1Sud> PMID:16269331
- Dst (dystonin): Dst<dt>/Dst<dt> PMID:4655279
- Eef1a2 (eukaryotic translation elongation factor 1 alpha 2): Eef1a2<wst>/Eef1a2<wst> PMID:15835265; Eef1a2<em#Abb>/Eef1a2<em#Abb> PMID:32160274; Eef1a2<em1Abb>/Eef1a2<em1Abb> PMID:32160274
- Eif2b5 (eukaryotic translation initiation factor 2B, subunit 5 epsilon): Eif2b5<tm1.1Sidr>/Eif2b5<tm1.1Sidr> PMID:30624206
- Galc (galactosylceramidase): Galc<twi-5J>/Galc<twi-5J> PMID:23620143
- Gfap (glial fibrillary acidic protein): Gfap<tm3Mes>/Gfap<tm3Mes> PMID:17065456; Gfap<tm3Mes>/Gfap<+> PMID:17065456; Gfap<tm2Mes>/Gfap<tm2Mes> PMID:17065456; 1 more
- Glb1 (galactosidase, beta 1): Glb1<tm1Jmat>/Glb1<tm1Jmat> PMID:11578847
- Gnat2 (G protein subunit alpha transducin 2): Gnat2<m1Erica>/Gnat2<m1Erica> PMID:23580486
- Gt(ROSA)26Sor (gene trap ROSA 26, Philippe Soriano): Gt(ROSA)26Sor<em1(DPP4)Yowa>/Gt(ROSA)26Sor<em1(DPP4)Yowa> PMID:30142928
- Htra2 (HtrA serine peptidase 2): Htra2<mnd2>/Htra2<mnd2> PMID:12009762
- Htt (huntingtin): Htt<tm2Detl>/Htt<tm2Detl> PMID:11152661; Htt<tm2Detl>/Htt<+> PMID:11152661
- Il6 (interleukin 6): Il6<tm1Mur>/Il6<tm1Mur> PMID:12957371
- Inpp4a (inositol polyphosphate-4-phosphatase, type I): Inpp4a<tm1Tsak>/Inpp4a<tm1Tsak> PMID:20463662
- Inpp5a (inositol polyphosphate-5-phosphatase A): Inpp5a<Gt(OST50073)Lex>/Inpp5a<Gt(OST50073)Lex> PMID:26051944
- Jam3 (junction adhesion molecule 3): Jam3<tm1Rha>/Jam3<tm1Rha> PMID:23029139
- Lbr (lamin B receptor): Lbr<Gt(XE569)Byg>/Lbr<Gt(XE569)Byg> PMID:18621876
- Lgi1 (leucine-rich repeat LGI family, member 1): Lgi1<tm1.1Ics>/Lgi1<tm1.1Ics> PMID:20659958
- Lrp5 (low density lipoprotein receptor-related protein 5): Lrp5<tm1Dgen>/Lrp5<tm1Dgen>
- Myo7a (myosin VIIA): Myo7a<sh1>/Myo7a<sh1>
- Ndufs4 (NADH:ubiquinone oxidoreductase core subunit S4): Ndufs4<tm1.1Rpa>/Ndufs4<tm1.1Rpa> PMID:20534480; Ndufs4<tm1.1Rpa>/Ndufs4<tm1.1Rpa> PMID:22653057
- Nhlrc1 (NHL repeat containing 1): Nhlrc1<tm1(KOMP)Vlcg>/Nhlrc1<tm1(KOMP)Vlcg> PMID:21882344
- Notch3 (notch 3): Notch3<tm1.1Dwr>/Notch3<tm1.1Dwr> PMID:21940951; Notch3<tm1.1Dwr>/Notch3<+> PMID:21940951
- Npas4 (neuronal PAS domain protein 4): Npas4<tm1Ooe>/Npas4<tm1Ooe> PMID:19001414
- Ntrk2 (neurotrophic tyrosine kinase, receptor, type 2): Ntrk2<tm1Bxu>/Ntrk2<tm1Bxu> PMID:21192928
- Opa1 (OPA1, mitochondrial dynamin like GTPase): Opa1<M1Bewi>/Opa1<+> PMID:17314202
- Pdgfb (platelet derived growth factor subunit B): Pdgfb<tm3.1Cbet>/Pdgfb<tm3.1Cbet> PMID:12897053
- Pi4k2a (phosphatidylinositol 4-kinase type 2 alpha): Pi4k2a<Gt(AK0094)Wtsi>/Pi4k2a<Gt(AK0094)Wtsi> PMID:19581584
- Pitrm1 (pitrilysin metallepetidase 1): Pitrm1<tm1a(KOMP)Wtsi>/Pitrm1<+> PMID:26697887
- Plaa (phospholipase A2, activating protein): Plaa<em1Pmi>/Plaa<em1Pmi> PMID:28413018
- Plp1 (proteolipid protein (myelin) 1): Plp1<tm1Gow>/Y PMID:10818135; Plp1<tm1.1Gow>/Y PMID:10818135
- Ppargc1a (peroxisome proliferative activated receptor, gamma, coactivator 1 alpha): Ppargc1a<tm1Brsp>/Ppargc1a<tm1Brsp> PMID:15454086
- Prnp (prion protein): Prnp<tm2.1Cwe>/Prnp<tm2.1Cwe> PMID:15007175; Prnp<tm2Lnq>/Prnp<tm2Lnq> PMID:19709627
- Scyl1 (SCY1-like 1 (S. cerevisiae)): Scyl1<tm1.1Spel>/Scyl1<tm1.1Spel> PMID:29437892
- Sh3pxd2b (SH3 and PX domains 2B): Sh3pxd2b<nee>/Sh3pxd2b<nee> PMID:21282566
- Slc33a1 (solute carrier family 33 (acetyl-CoA transporter), member 1): Slc33a1<tm1.1Lpu>/Slc33a1<+> PMID:24828632
- Slc9a6 (solute carrier family 9 (sodium/hydrogen exchanger), member 6): Slc9a6<tm1Dgen>/Y PMID:26515654; Slc9a6<tm1Dgen>/Slc9a6<+> PMID:26515654
- Smpd1 (sphingomyelin phosphodiesterase 1, acid lysosomal): Smpd1<tm1Wst>/Smpd1<tm1Wst> PMID:7600574
- Sox10 (SRY (sex determining region Y)-box 10): Sox10<gt>/Sox10<gt> PMID:25399070
- Sp4 (trans-acting transcription factor 4): Sp4<tm3(Sp4)Krc>/Sp4<tm3(Sp4)Krc> PMID:15558077
- Sparcl1 (SPARC-like 1): Sparcl1<tm1Pmc>/Sparcl1<tm1Pmc> PMID:20018883
- Spef2 (sperm flagellar 2): Spef2<bgh>/Spef2<bgh> PMID:21715716
- Stam (signal transducing adaptor molecule (SH3 domain and ITAM motif) 1): Stam<tm1Sug>/Stam<tm1Sug> PMID:11340172
- Stmn1 (stathmin 1): Stmn1<tm1Wed>/Stmn1<tm1Wed> PMID:11839567
- Tinf2 (Terf1 (TRF1)-interacting nuclear factor 2): Tinf2<tm2.2Tdl>/Tinf2<+> PMID:24449270
- Tor1a (torsin family 1, member A (torsin A)): Tor1a<tm4.2Wtd>/Tor1a<tm4.2Wtd> PMID:26370418; Tor1a<tm2Wtd>/Tor1a<tm4.2Wtd> PMID:26370418
- Trib2 (tribbles pseudokinase 2): Trib2<Tg(Thy1-Trh/APP*)2.1Ingm>/Trib2<Tg(Thy1-Trh/APP*)2.1Ingm> PMID:21900558
- Vac14 (Vac14 homolog (S. cerevisiae)): Vac14<ingls>/Vac14<ingls>
- Vcp (valosin containing protein): Vcp<tm1Itl>/Vcp<tm1Itl> PMID:23029473
- Vps13a (vacuolar protein sorting 13A): Vps13a<tm1Asan>/Vps13a<tm1Asan> PMID:15686477
- Vps54 (VPS54 GARP complex subunit): Vps54<wr>/Vps54<wr> PMID:1955109; Vps54<wr>/Vps54<wr> PMID:20643756
- Zfp106 (zinc finger protein 106): Zfp106<tm1a(KOMP)Wtsi>/Zfp106<tm1a(KOMP)Wtsi> PMID:26604141

Further genes annotated to more specific terms (98):
- 2310039L15Rik (RIKEN cDNA 2310039L15 gene)
- Abcd1 (ATP-binding cassette, sub-family D member 1)
- Abhd12 (abhydrolase domain containing 12)
- Acp2 (acid phosphatase 2, lysosomal)
- Aga (aspartylglucosaminidase)
- Alg13 (asparagine-linked glycosylation 13)
- Als2 (alsin Rho guanine nucleotide exchange factor)
- Ap5z1 (adaptor-related protein complex 5, zeta 1 subunit)
- Arsa (arylsulfatase A)
- Arsg (arylsulfatase G)
- Asah1 (N-acylsphingosine amidohydrolase 1)
- Atp1a3 (ATPase, Na+/K+ transporting, alpha 3 polypeptide)
- Atrn (attractin)
- Atxn3 (ataxin 3)
- Cacna1g (calcium channel, voltage-dependent, T type, alpha 1G subunit)
- Canx (calnexin)
- Cav1 (caveolin 1, caveolae protein)
- Cd40lg (CD40 ligand)
- Cers6 (ceramide synthase 6)
- Chsy1 (chondroitin sulfate synthase 1)
- Clcn7 (chloride channel, voltage-sensitive 7)
- Cln6 (ceroid-lipofuscinosis, neuronal 6)
- Cntf (ciliary neurotrophic factor)
- Cntnap2 (contactin associated protein-like 2)
- cod (cerebellar outflow degeneration)
- Col4a1 (collagen, type IV, alpha 1)
- Csf1r (colony stimulating factor 1 receptor)
- Cx3cr1 (C-X3-C motif chemokine receptor 1)
- Dnai1 (dynein axonemal intermediate chain 1)
- Drd2 (dopamine receptor D2)
- Ebi3 (Epstein-Barr virus induced gene 3)
- Epg5 (ectopic P-granules 5 autophagy tethering factor)
- Ercc2 (excision repair cross-complementing rodent repair deficiency, complementation group 2)
- Ercc6 (excision repair cross-complementing rodent repair deficiency, complementation group 6)
- Ercc8 (excision repaiross-complementing rodent repair deficiency, complementation group 8)
- Esr2 (estrogen receptor 2 (beta))
- Fam161a (family with sequence similarity 161, member A)
- Fam76b (family with sequence similarity 76, member B)
- Fig4 (FIG4 phosphoinositide 5-phosphatase)
- Foxj1 (forkhead box J1)
- Fshr (follicle stimulating hormone receptor)
- Fuca1 (fucosidase, alpha-L- 1, tissue)
- Gba1 (glucosylceramidase beta 1)
- Gjc2 (gap junction protein, gamma 2)
- Gnptab (N-acetylglucosamine-1-phosphate transferase, alpha and beta subunits)
- Gns (glucosamine (N-acetyl)-6-sulfatase)
- Grn (granulin)
- Hax1 (HCLS1 associated X-1)
- Hfe (homeostatic iron regulator)
- Hgsnat (heparan-alpha-glucosaminide N-acetyltransferase)
- Hprt1 (hypoxanthine phosphoribosyltransferase 1)
- Hsd17b4 (hydroxysteroid (17-beta) dehydrogenase 4)
- Impg2 (interphotoreceptor matrix proteoglycan 2)
- Iqsec2 (IQ motif and Sec7 domain 2)
- Kcnq3 (potassium voltage-gated channel, subfamily Q, member 3)
- Lrrk2 (leucine-rich repeat kinase 2)
- Ltn1 (listerin E3 ubiquitin protein ligase 1)
- Mapt (microtubule-associated protein tau)
- Matr3 (matrin 3)
- Mdga2 (MAM domain containing glycosylphosphatidylinositol anchor 2)
- Mfsd8 (major facilitator superfamily domain containing 8)
- Mgat5b (mannoside acetylglucosaminyltransferase 5, isoenzyme B)
- Mgrn1 (mahogunin, ring finger 1)
- Mir592 (microRNA 592)
- Mrpl3 (mitochondrial ribosomal protein L3)
- Nfe2l2 (nuclear factor, erythroid derived 2, like 2)
- Npc1 (NPC intracellular cholesterol transporter 1)
- Nxnl1 (nucleoredoxin-like 1)
- Ogg1 (8-oxoguanine DNA-glycosylase 1)
- p23-ST1
- Parl (presenilin associated, rhomboid-like)
- Pcdha9 (protocadherin alpha 9)
- Pcdhg
- Pdcd6ip (programmed cell death 6 interacting protein)
- Ppt1 (palmitoyl-protein thioesterase 1)
- Prkab1 (protein kinase, AMP-activated, beta 1 non-catalytic subunit)
- Psap (prosaposin)
- Pten (phosphatase and tensin homolog)
- Rho (rhodopsin)
- Rsph9 (radial spoke head 9 homolog (Chlamydomonas))
- Scarb2 (scavenger receptor class B, member 2)
- Slc19a3 (solute carrier family 19, member 3)
- Slc20a2 (solute carrier family 20, member 2)
- Slc25a46 (solute carrier family 25, member 46)
- Slc6a8 (solute carrier family 6 (neurotransmitter transporter, creatine), member 8)
- Sod1 (superoxide dismutase 1, soluble)
- Spg11 (SPG11, spatacsin vesicle trafficking associated)
- Tardbp (TAR DNA binding protein)
- Tbc1d7 (TBC1 domain family, member 7)
- Tnfrsf1b (tumor necrosis factor receptor superfamily, member 1b)
- Trappc9 (trafficking protein particle complex 9)
- Tspan2 (tetraspanin 2)
- Tubb4a (tubulin, beta 4A class IVA)
- Vegfa (vascular endothelial growth factor A)
- Vps35 (VPS35 retromer complex component)
- Wdr45 (WD repeat domain 45)
- Wwox (WW domain-containing oxidoreductase)
- Zfyve26 (zinc finger, FYVE domain containing 26)
